Niemann-Pick disease type C1
Saccharomyces cerevisiae S288C, Alliance of Genome Resources disease annotations

A Niemann-Pick disease that has material basis in an autosomal recessive mutation of the NPC1 gene on chromosome 18q11.2.

Identifier: DOID:0070113
Synonyms: Neurovisceral Storage Disease with Vertical Supranuclear Ophthalmoplegia; Niemann Pick Disease, Chronic Neuronopathic Form; Niemann Pick disease, Subacute Juvenile Form; Niemann-Pick disease type C1, adult form; Niemann-Pick disease type C1, juvenile form; Niemann-Pick disease with cholesterol esterification block
Parent terms: is a Niemann-Pick disease
Evidence codes: IEA electronic annotation; IMP mutant phenotype; ISS sequence or structural similarity

Associated genes (1):
- NCR1 (sphingolipid transporter): implicated via orthology, IEA based on NPC1 (Hsa), Npc1 (Mmu), Npc1a (Dme) | implicated, IMP PMID:32487688; ISS based on NPC1 (Hsa) PMID:32487688
